Organism: Rattus norvegicus
Source: Gene Ontology annotations
Aspect: biological process
Evidence codes: IBA biological aspect of ancestor; IEA electronic annotation; ISO sequence orthology; ISS sequence or structural similarity

Genes annotated directly (3):
- Pxmp4 (peroxisomal membrane protein 4): acts upstream of or within, ISO
- Plaat1 (phospholipase A and acyltransferase 1): acts upstream of or within, ISO
- Agmo (alkylglycerol monooxygenase): involved in, ISS; IBA; IEA; ISO

Genes annotated directly: involved in, ISS; ISO (4):
Lipe, Nceh1, Plaat3, Tmem86b

Further genes annotated to more specific terms (16):
- Agps (alkylglycerone phosphate synthase)
- Chpt1 (choline phosphotransferase 1)
- Dhrs7b (dehydrogenase/reductase 7B)
- Far1 (fatty acyl CoA reductase 1)
- Fasn (fatty acid synthase)
- Gnpat (glyceronephosphate O-acyltransferase)
- Lpcat2 (lysophosphatidylcholine acyltransferase 2)
- Peds1 (plasmanylethanolamine desaturase 1)
- Pex7 (peroxisomal biogenesis factor 7)
- Pla2g10 (phospholipase A2, group X)
- Pla2g4a (phospholipase A2 group 4A)
- Pla2g4c (phospholipase A2 group IVC)
- Pla2g5 (phospholipase A2, group V)
- Pla2g6 (phospholipase A2 group VI)
- Pla2g7 (phospholipase A2 group VII)
- Selenoi (selenoprotein I)

GO term: ether lipid metabolic process
The chemical reactions and pathways involving ether lipids, lipids that contain (normally) one lipid alcohol in ether linkage to one of the carbon atoms (normally C-1) of glycerol.
Identifier: GO:0046485
Synonyms: ether lipid metabolism
Parent terms: is a lipid metabolic process
Child terms with annotated genes: ether lipid biosynthetic process (13); platelet activating factor metabolic process (8)
